# heparan sulfate proteoglycan biosynthetic process

Organism: Dictyostelium discoideum
Source: Gene Ontology annotations
Aspect: biological process
Evidence codes: IBA biological aspect of ancestor; IEA electronic annotation

The chemical reactions and pathways resulting in the formation of heparan sulfate proteoglycans, which consist of a core protein linked to a heparan sulfate glycosaminoglycan. The heparan sulfate chain is composed of the repeating disaccharide unit beta-(1,4)-N-acetyl-D-glucosamine-alpha-(1,4)-hexuronic acid, the former being either sulfated or deacetylated on its amino group as well as sulfated on one of its hydroxyl groups, and the latter being e a mixture of sulfated and nonsulfated D-glucuronic and L-iduronic acids. Heparan sulfate chains are covalently linked to serine/threonine residues (O-linked) of the core protein via a tetrasaccharide linker sequence (xylose-galactose-galactose-glucuronate).

Genes annotated directly (3):
- gnt10 (GlcNAc transferase): involved in, IBA; IEA
- gnt11 (GlcNAc transferase): involved in, IBA; IEA
- gnt9 (GlcNAc transferase): involved in, IBA; IEA

Identifier: GO:0015012
Synonyms: heparan sulfate proteoglycan anabolism; heparan sulfate proteoglycan biosynthesis; heparan sulfate proteoglycan formation; heparan sulfate proteoglycan synthesis; heparan sulphate proteoglycan biosynthesis; heparan sulphate proteoglycan biosynthetic process
Parent terms: is a proteoglycan biosynthetic process; is a heparan sulfate proteoglycan metabolic process; is a protein O-linked glycosylation via xylose
